Organism: Homo sapiens
Source: Enrichr library BioPlanet 2019
Set type: genes taking part in a curated pathway
Resource: https://tripod.nih.gov/bioplanet/

Genes (203):
A1CF, AAAS, ADAR, ADARB1, ALYREF, APOBEC1, CCAR1, CCNH, CD2BP2, CDC40, CDK7, CELF1, CELF2, CELF4, CLASRP, CLK1, CLK2, CLK3, CLK4, CLP1, CPSF1, CPSF2, CPSF3, CPSF4, CPSF7,
CSTF1, CSTF2, CSTF2T, CSTF3, DDX1, DDX20, DDX23, DHX15, DHX16, DHX38, DHX8, DHX9, DICER1, DNAJC8, EFTUD2, EIF4E, ERCC2, ERCC3, FUS, GTF2F1, GTF2F2, GTF2H1, GTF2H2, GTF2H3, GTF2H4,
HNRNPA0, HNRNPA1, HNRNPA2B1, HNRNPA3, HNRNPAB, HNRNPC, HNRNPD, HNRNPF, HNRNPH1, HNRNPH2, HNRNPK, HNRNPL, HNRNPM, HNRNPR, HNRNPU, HNRNPUL1, LOC100129492, LSM10, LSM11, LSM2, LSM7, MAGOH, METTL3, MNAT1, NCBP1,
NCBP2, NFX1, NONO, NUDT21, NUP107, NUP133, NUP153, NUP155, NUP160, NUP188, NUP205, NUP210, NUP214, NUP35, NUP37, NUP42, NUP43, NUP50, NUP54, NUP58, NUP62, NUP85, NUP88, NUP93, NUP98,
NXF1, PABPN1, PAPOLA, PCBP1, PCBP2, PCF11, PHF5A, POLR2A, POLR2B, POLR2C, POLR2D, POLR2E, POLR2F, POLR2G, POLR2H, POLR2I, POLR2J, POLR2K, POLR2L, POM121, PPM1G, PRMT1, PRMT2, PRP4K, PRPF18,
PRPF3, PRPF4, PRPF40A, PRPF6, PRPF8, PSKH1, PTBP1, PTBP2, RAE1, RANBP2, RBM17, RBM39, RBM5, RBM8A, RBMX, RNGTT, RNMT, RNPS1, SEH1L, SF3A1, SF3A2, SF3A3, SF3B1, SF3B2, SF3B3,
SF3B4, SF3B5, SF3B6, SFPQ, SFSWAP, SLBP, SLC35G6, SMC1A, SNRNP200, SNRNP40, SNRNP70, SNRPA, SNRPA1, SNRPB, SNRPB2, SNRPD1, SNRPD2, SNRPD3, SNRPE, SNRPF, SNRPG, SNRPGP9, SNRPN, SNU13, SPOP,
SREK1, SRP54, SRPK1, SRPK2, SRRM1, SRSF1, SRSF10, SRSF11, SRSF2, SRSF3, SRSF4, SRSF5, SRSF6, SRSF7, SRSF9, SUGP1, SUGP2, SUPT5H, TMED10, TPR, TRA2B, TXNL4A, U2AF1, U2AF2, UPF3B,
XRN2, YBX1, ZNF473

Gene list: Messenger RNA processing
